Organism: Homo sapiens
Source: Harmonizome dataset GeneRIF Biological Term Annotations
Set type: biological term
Association: gene-biological term associations from literature-supported statements describing functions of genes
Measurement: association by literature curation

Genes (177):
CXCR4, CXCR3, CRHR2, PNPLA3, HSPD1, MMP2, LCN2, P2RX7, CAMTA1, TRPV1, SIRT2, IL1B, MMP9, ENPP2, DGAT1, GPT, TP53, SPTA1, WWTR1, FTO, C4A, ALOX15, CD209, S100A9, MMP7,
NOD2, APOC3, TLR2, ISL1, IGF1, BRCA1, VCAM1, CD40, IL6, LTA, ADRB3, IL18, CRP, LPL, TIMP2, TRPV4, IGF1R, DIO2, SLC2A4, GLP1R, RARRES2, NANOG, HIF1A, AOC3, IL15RA,
APOA1, FASN, HLA-DQA1, CASP1, TRPA1, SERPINE1, TPH1, STEAP4, IL33, ICAM1, NT5C2, SERPINA12, HSD11B2, PTX3, FGF10, C1QTNF3, WNT5A, BRCA2, CX3CL1, MAPK14, INSL3, CPE, JUNB, MPO, BDNF,
IL21, APOA2, HSD11B1, IL33R, CD28, TLR4, IL2RA, RETN, TNC, GHRL, SERPINF1, CNR1, NLRP3, LPIN1, TLR9, FAAH, CRHR1, LIPG, LIPE, NPY1R, MAPK8, IL2RB, SLC6A4, SIRT1, SST,
KRAS, CXCR1, SPTB, PROM1, EWSR1, IL10, TNFSF11, POU5F1B, LRP1, ITIH5, FOXP3, LEP, ADRA2A, UCN3, IGFBP1, THBS1, ADIPOR1, S100B, IRS1, NOTCH3, TIMP1, APOC1, FOXA3, MBOAT4, AGT,
MAP3K5, DLL1, SLC1A2, PPARG, IDO1, GBA1, BGLAP, RBP4, ACTG2, TRIB2, AQP9, PROK2, INS, IL15, CD9, AKT1, SH2B1, SLC11A1, SPP1, FABP2, APOB, ADIPOQ, CYP17A1, MTTP, ADIPOR2,
HSPA5, JAK2, CCL20, MBL2, CCN5, CD163, C3, FGF21, UCP1, DPP4, SLC16A1, ADRB2, MC4R, CHI3L1, IL27, MAP2K4, PNPLA2, ACACA, FABP4, SMPD1, JUND, NNT, AQP7, NAMPT, HLA-DRB1,
CXCR2, TNF

Set: visceral
